# Ac-VEID-CHO

Organism: Homo sapiens
Source: Probes & Drugs

Targets (5):
- CASP7 (caspase 7): inhibitor; covalent; biochemical pActivity 6.79
- CASP9 (caspase 9): biochemical pActivity 8.7
- CASP6 (caspase 6): inhibitor; covalent; biochemical pActivity 8.1; cellular pActivity 6.31
- CASP8 (caspase 8): biochemical pActivity 7.58
- CASP3 (caspase 3): biochemical pActivity 7.1
